Organism: Rattus norvegicus
Source: Alliance of Genome Resources disease annotations
Evidence codes: IEA electronic annotation

Associated genes (1):
- Sdhb (succinate dehydrogenase complex iron sulfur subunit B): implicated via orthology, IEA based on SDHB (Hsa)

Disease: pheochromocytoma/paraganglioma syndrome 4
A paraganglioma characterized by the development of neuroendocrine tumors, usually in adulthood that has material_basis_in heterozygous mutation in the SDHB gene, which encodes the iron sulfur subunit of succinate dehydrogenase, on chromosome 1p36.
Identifier: DOID:0061219
Synonyms: carotid body tumors and multiple extraadrenal pheochromocytomas; familial extraadrenal pheochromocytoma; MULTIPLE HEAD AND NECK PARAGANGLIOMAS; Paragangliomas 4; PARAGANGLIOMAS, HEREDITARY EXTRAADRENAL; PGL4
Parent terms: is a Hereditary Paraganglioma-Pheochromocytoma Syndromes
